# regulation of wound healing

Organism: Sus scrofa
Source: Gene Ontology annotations
Aspect: biological process
Evidence codes: IBA biological aspect of ancestor; IEA electronic annotation; ISS sequence or structural similarity

Any process that modulates the rate, frequency, or extent of the series of events that restore integrity to a damaged tissue, following an injury.

Genes annotated directly (3):
- VIL1 (villin 1): involved in, IEA; ISS
- CADM4 (cell adhesion molecule 4): involved in, IBA
- TNFRSF12A (TNF receptor superfamily member 12A): involved in, IEA

Further genes annotated to more specific terms (73):
- HBEGF (heparin binding EGF like growth factor)
- NFE2L2 (NFE2 like bZIP transcription factor 2)
- DMTN (dematin actin binding protein)
- CD109 (CD109 molecule)
- ABHD17A (abhydrolase domain containing 17A, depalmitoylase)
- TMEM97 (transmembrane protein 97)
- C1QTNF1 (C1q and TNF related 1)
- ENPP4 (ectonucleotide pyrophosphatase/phosphodiesterase 4)
- F2 (coagulation factor II, thrombin)
- SH2B3 (SH2B adaptor protein 3)
- CRK (CRK proto-oncogene, adaptor protein)
- CCN4 (cellular communication network factor 4)
- FGG (fibrinogen gamma chain)
- ARHGEF2 (Rho/Rac guanine nucleotide exchange factor 2)
- CD9 (CD9 molecule)
- FGA (fibrinogen alpha chain)
- FOXC2 (forkhead box C2)
- MYOZ1 (myozenin 1)
- HRG (histidine rich glycoprotein)
- EPHB2 (EPH receptor B2)
- MYLK (myosin light chain kinase)
- SERPINC1 (serpin family C member 1)
- ALOX5 (arachidonate 5-lipoxygenase)
- XBP1 (X-box binding protein 1)
- CLEC7A (C-type lectin domain containing 7A)
- ANXA1 (annexin A1)
- PROC (protein C, inactivator of coagulation factors Va and VIIIa)
- SERPINE1 (serpin family E member 1)
- ADRA2A (adrenoceptor alpha 2A)
- KLKB1 (kallikrein B1)
- CPB2 (carboxypeptidase B2)
- FERMT2 (FERM domain containing kindlin 2)
- F2R (coagulation factor II thrombin receptor)
- KANK1 (KN motif and ankyrin repeat domains 1)
- THBS1 (thrombospondin 1)
- PRKCE (protein kinase C epsilon)
- INSL3 (insulin like 3)
- DSC2 (desmocollin 2)
- SERPINE2 (serpin family E member 2)
- PLG (plasminogen)
- CLDN1 (claudin 1)
- MMRN1 (multimerin 1)
- F12 (coagulation factor XII)
- VTN (vitronectin)
- ACTG1 (actin gamma 1)
- TMX1 (thioredoxin related transmembrane protein 1)
- APOE (apolipoprotein E)
- FIGNL2
- PDGFB (platelet derived growth factor subunit B)
- ADAMTS18 (ADAM metallopeptidase with thrombospondin type 1 motif 18)
- DUOX1 (dual oxidase 1)
- THBD (thrombomodulin)
- HPSE (heparanase)
- APOH (apolipoprotein H)
- F11 (coagulation factor XI)
- F2RL1 (F2R like trypsin receptor 1)
- TNF (tumor necrosis factor)
- MTOR (mechanistic target of rapamycin kinase)
- SERPINF2 (serpin family F member 2)
- FERMT1 (FERM domain containing kindlin 1)
- ARFGEF1 (ADP ribosylation factor guanine nucleotide exchange factor 1)
- F3 (coagulation factor III, tissue factor)
- PLAU (plasminogen activator, urokinase)
- ADTRP (androgen dependent TFPI regulating protein)
- PDGFRA (platelet derived growth factor receptor alpha)
- KNG1 (kininogen 1)
- TINCR (TINCR ubiquitin domain containing)
- EPPK1 (epiplakin 1)
- EMILIN2 (elastin microfibril interfacer 2)
- ALOX12 (arachidonate 12-lipoxygenase, 12S type)
- ITGB1 (integrin subunit beta 1)
- PHLDB2 (pleckstrin homology like domain family B member 2)
- FOXA2 (forkhead box A2)

Identifier: GO:0061041
Parent terms: is a regulation of response to wounding
Regulates: regulates wound healing
Child terms with annotated genes: regulation of blood coagulation (39); regulation of vascular wound healing (5); negative regulation of wound healing (36); positive regulation of wound healing (37); regulation of wound healing, spreading of epidermal cells (5)
